TG(16:0/22:5(7Z,10Z,13Z,16Z,19Z)/22:6(4Z,7Z,10Z,13Z,16Z,19Z))
Homo sapiens, Harmonizome dataset HMDB Metabolites of Enzymes

Link: http://www.hmdb.ca/metabolites/HMDB44611
Set type: metabolite
Association: protein-metabolite associations by manual literature curation
Measurement: association by literature curation

Genes (34):
SLC27A1, CES1, PNLIPRP2, LPL, DGAT1, LIPG, CPT2, CETP, P4HB, CD36, MOGAT2, DGAT2, LIPA, APOA1, APOB, CPT1B, PNPLA4, PNLIP, MOGAT1, APOC3, PLB1, APOA4, PNLIPRP1, LIPE, LIPF,
CEL, CPT1A, PNPLA3, MTTP, LIPC, APOE, MOGAT3, APOA5, MGLL
